# positive regulation of mast cell degranulation

Organism: Canis lupus familiaris
Source: Gene Ontology annotations
Aspect: biological process
Evidence codes: IEA electronic annotation; ISS sequence or structural similarity

Any process that activates or increases the frequency, rate or extent of mast cell degranulation.

Genes annotated directly (3):
- ADORA3 (adenosine A3 receptor): involved in, ISS
- FGR (FGR proto-oncogene, Src family tyrosine kinase): involved in, IEA
- SPHK2 (sphingosine kinase 2): involved in, IEA

Further genes annotated to more specific terms (2):
PLA2G3, SNX4

Identifier: GO:0043306
Synonyms: positive regulation of mast cell granule exocytosis; up regulation of mast cell degranulation; up-regulation of mast cell degranulation; upregulation of mast cell degranulation
Parent terms: is a positive regulation of leukocyte degranulation; is a regulation of mast cell degranulation
Regulates: positively regulates mast cell degranulation
Child terms with annotated genes: positive regulation of histamine secretion by mast cell (2)
